Organism: Homo sapiens
Source: Enrichr library DSigDB
Set type: genes related to a drug: targets, kinase assay hits, perturbation signatures and literature links
Resource: http://tanlab.ucdenver.edu/DSigDB/DSigDBv1.0/

Genes (48):
- GEM (GTP binding protein overexpressed in skeletal muscle)
- STK16 (serine/threonine kinase 16)
- HIF1A (hypoxia inducible factor 1 subunit alpha)
- GSK3B (glycogen synthase kinase 3 beta)
- CDK6 (cyclin dependent kinase 6)
- TDP1 (tyrosyl-DNA phosphodiesterase 1)
- PPARD (peroxisome proliferator activated receptor delta)
- SENP6 (SUMO specific peptidase 6)
- CYP2C19 (cytochrome P450 family 2 subfamily C member 19)
- VDR (vitamin D receptor)
- SMN2 (survival of motor neuron 2, centromeric)
- HSD17B10 (hydroxysteroid 17-beta dehydrogenase 10)
- CSNK2A1 (casein kinase 2 alpha 1)
- PPARG (peroxisome proliferator activated receptor gamma)
- CYP1B1 (cytochrome P450 family 1 subfamily B member 1)
- SENP7 (SUMO specific peptidase 7)
- RGS12 (regulator of G protein signaling 12)
- AHR (aryl hydrocarbon receptor)
- CYBB (cytochrome b-245 beta chain)
- PRKN (parkin RBR E3 ubiquitin protein ligase)
- CYP19A1 (cytochrome P450 family 19 subfamily A member 1)
- NPSR1 (neuropeptide S receptor 1)
- AR (androgen receptor)
- NR1I2 (nuclear receptor subfamily 1 group I member 2)
- BRCA1 (BRCA1 DNA repair associated)
- ALOX15 (arachidonate 15-lipoxygenase)
- NFE2L2 (NFE2 like bZIP transcription factor 2)
- SMN1 (survival of motor neuron 1, telomeric)
- ALDH1A1 (aldehyde dehydrogenase 1 family member A1)
- IL1B (interleukin 1 beta)
- NR1H4 (nuclear receptor subfamily 1 group H member 4)
- PIM2 (Pim-2 proto-oncogene, serine/threonine kinase)
- CYP1A2 (cytochrome P450 family 1 subfamily A member 2)
- GNAI1 (G protein subunit alpha i1)
- CYP3A4 (cytochrome P450 family 3 subfamily A member 4)
- POLK (DNA polymerase kappa)
- NR0B1 (nuclear receptor subfamily 0 group B member 1)
- AKR1C4 (aldo-keto reductase family 1 member C4)
- KDM4E (lysine demethylase 4E)
- SENP8 (SUMO peptidase family member, NEDD8 specific)
- NR3C1 (nuclear receptor subfamily 3 group C member 1)
- MAPT (microtubule associated protein tau)
- AKR1B1 (aldo-keto reductase family 1 member B)
- ESR1 (estrogen receptor 1)
- PIM1 (Pim-1 proto-oncogene, serine/threonine kinase)
- HSD17B1 (hydroxysteroid 17-beta dehydrogenase 1)
- CLK3 (CDC like kinase 3)
- HPGD (15-hydroxyprostaglandin dehydrogenase)

Gene set: apigenin TTD 00002101
